# DYNEIN AXONEMAL PARTICLE

Organism: Homo sapiens
Source: Enrichr library COMPARTMENTS Curated 2025
Set type: proteins located in a subcellular compartment
Resource: https://compartments.jensenlab.org/Search

Genes (16):
- RUVBL1 (RuvB like AAA ATPase 1)
- DNAI4 (dynein axonemal intermediate chain 4)
- DNAAF5 (dynein axonemal assembly factor 5)
- DNAI2 (dynein axonemal intermediate chain 2)
- STIP1 (stress induced phosphoprotein 1)
- DNAAF2 (dynein axonemal assembly factor 2)
- ZMYND10 (zinc finger MYND-type containing 10)
- NME9 (NME/NM23 family member 9)
- HSP90AB1 (heat shock protein 90 alpha family class B member 1)
- DNAAF4 (dynein axonemal assembly factor 4)
- DNALI1 (dynein axonemal light intermediate chain 1)
- WDR18 (WD repeat domain 18)
- DNAAF3 (dynein axonemal assembly factor 3)
- RUVBL2 (RuvB like AAA ATPase 2)
- DNAAF10 (dynein axonemal assembly factor 10)
- DNAAF11 (dynein axonemal assembly factor 11)
